# PMC9314667-Table 1.xlsx-Regulons-NFIB NFIB

Organism: Homo sapiens
Source: Enrichr library Rummagene transcription factors
Set type: gene sets mined from supplementary tables of open-access papers
Resource: https://rummagene.com/

Genes (108):
NR2F2 DLX1 VEZF1 SALL1 SMAD3 EMP2 ZNF804A FAM53C RBM47 FGF13 TLE4 LIFR UTRN ARSJ PCDH10 TFAP2C MTHFD1L CCBE1 CCDC80 MAP3K4 DNAJB6 COBLL1 RGS7 CEP57L1 DUSP1
AHCTF1 VANGL1 CREB5 FOXA1 SPEG FST IGF2BP3 PFN1 NUAK1 GABRA2 COL12A1 PSIP1 ADAMTS1 PALLD DPY19L1 MEIS2 RPS19 PEX2 YAP1 PDE1C PRR12 ADAMTS6 BBX FOXP1 MCUB
NRIP1 GRK5 UACA MAMLD1 EFNA5 AKAP12 JUN HCFC1 CC2D2A KCNMA1 KLF5 CEP57 NRP1 EPB41L2 DIO2 SGMS1 NFIB MBNL2 INHBB ATP8B1 CEMIP2 ZNF462 KLF9 TRPS1 RFX1
SLC38A1 HOXA4 EPHB2 SLC14A1 ELMO1 WIPF1 MLLT6 NPAS2 SEMA3A PTPRK ZMYND8 ANK3 WLS TLE1 STC2 ZIC2 GNB2 GLIS3 SAMD4A ZBTB38 SMARCA2 SERTAD4 PHLDB2 OSBPL3 PPARG
RLIM HOXA3 E2F8 NHS SLIT2 NGF CDK6 FAM171A1

Study: PMC9314667
